carbon-nitrogen lyase activity
Schizosaccharomyces pombe, Gene Ontology annotations

Catalysis of the release of ammonia or one of its derivatives, with the formation of a double bond or ring. Enzymes with this activity may catalyze the actual elimination of the ammonia, amine or amide, e.g. CH-CH(-NH-R) = C=CH- + NH2-R. Others, however, catalyze elimination of another component, e.g. water, which is followed by spontaneous reactions that lead to breakage of the C-N bond, e.g. L-serine ammonia-lyase (EC:4.3.1.17), so that the overall reaction is C(-OH)-CH(-NH2) = CH2-CO- + NH4+, i.e. an elimination with rearrangement. The sub-subclasses of EC:4.3 are the ammonia-lyases (EC:4.3.1), lyases acting on amides, amidines, etc. (EC:4.3.2), the amine-lyases (EC:4.3.3), and other carbon-nitrogen lyases (EC:4.3.99).

Identifier: GO:0016840
Parent terms: is a lyase activity
Child terms with annotated genes: ammonia-lyase activity (3); amidine-lyase activity (5); amine-lyase activity (1)
Aspect: molecular function
Evidence codes: ISM sequence model

Genes annotated directly (1):
- SPOM_SPBC8E4.05C (fumarate lyase): enables, ISM

Further genes annotated to more specific terms (9):
SPOM_SPAC1039.06, arg41, ggg1, snz1, dal1, arg7, sry1, ade8, tda1
